steroid biosynthetic process
Danio rerio, ZFIN single-gene phenotypes, by affected structure or process

The chemical reactions and pathways resulting in the formation of steroids, compounds with a 1,2,cyclopentanoperhydrophenanthrene nucleus; includes de novo formation and steroid interconversion by modification.

Identifier: GO:0006694
Synonyms: steroid anabolism; steroid biosynthesis; steroid formation; steroid synthesis; steroidogenesis
Parent terms: is a steroid metabolic process; is a lipid biosynthetic process
Child terms with annotated genes: sterol biosynthetic process (1); steroid hormone biosynthetic process (3)
Aspect: biological process

Genes whose perturbation gives this phenotype (3):
- cyp21a2 (cytochrome P450 family 21 subfamily A member 2): (process quality) cyp21a2<uob2122/uob2122> ZDB-PUB-170923-1
- fdx1b (ferredoxin 1b): (disrupted) fdx1b<uob205/uob205> ZDB-PUB-151210-3
- cyp11a1.2 (cytochrome P450 family 11 subfamily A member 1, tandem duplicate 2): (disrupted) AB + MO2-cyp11a1.2 ZDB-PUB-130610-78

Further genes annotated to more specific terms (2):
- amfra (autocrine motility factor receptor a)
- fdx1 (ferredoxin 1)
